positive regulation of vascular permeability
Bos taurus, Gene Ontology annotations

Any process that increases the extent to which blood vessels can be pervaded by fluid.

Identifier: GO:0043117
Synonyms: up regulation of vascular permeability; up-regulation of vascular permeability; upregulation of vascular permeability
Parent terms: is a regulation of vascular permeability
Child terms with annotated genes: positive regulation of transport across blood-brain barrier (1); positive regulation of blood-brain barrier permeability (3)
Aspect: biological process
Evidence codes: IEA electronic annotation; ISS sequence or structural similarity

Genes annotated directly (4):
- BMP6 (bone morphogenetic protein 6): involved in, IEA
- PDE2A (phosphodiesterase 2A): involved in, ISS
- PDE3A (phosphodiesterase 3A): involved in, IEA
- TGFB1 (transforming growth factor beta 1): involved in, IEA

Further genes annotated to more specific terms (4):
TJP3, ANGPT1, APOE, TJP2
